# vascular endothelial growth factor receptor-1 signaling pathway

Organism: Macaca mulatta
Source: Gene Ontology annotations
Aspect: biological process
Evidence codes: IEA electronic annotation

The series of molecular signals initiated by a ligand binding to a vascular endothelial growth factor receptor-1 (VEGFR-1) on the surface of a target cell, and ending with the regulation of a downstream cellular process, e.g. transcription.

Genes annotated directly (1):
- FLT1 (fms related receptor tyrosine kinase 1): involved in, IEA

Identifier: GO:0036323
Synonyms: FLT1 signaling pathway; VEGFR-1 signaling pathway; VEGFR1 signaling pathway
Parent terms: is a vascular endothelial growth factor receptor signaling pathway
